Disease: gastric papillary adenocarcinoma
Species: Xenopus tropicalis
Database: Alliance of Genome Resources disease annotations
Description: A papillary adenocarcinoma that is located in the stomach.
Identifier: DOID:5593
Synonyms: papillary adenocarcinoma of stomach
Parent terms: is a papillary adenocarcinoma; is a gastric adenocarcinoma
Evidence codes: IEA electronic annotation

Associated genes (2):
- smo (smoothened, frizzled class receptor): marker via orthology, IEA based on SMO (Hsa)
- gli1 (GLI family zinc finger 1): marker via orthology, IEA based on GLI1 (Hsa)
